Organism: Caenorhabditis elegans
Source: WormBase anatomy annotations

Genes expressed here (38):
- smp-2 (Sema domain-containing protein): uncertain, WBPaper00005258
- atp-2 (ATP synthase subunit beta, mitochondrial): WBPaper00024944
- cwp-5 (Coexpressed With Polycystins): WBPaper00036024
- srd-1 (Serpentine receptor class delta-1): uncertain, WBPaper00002314
- dop-4 (Dopamine receptor 4): WBPaper00026646
- rcan-1 (Calcipressin-like protein): uncertain, WBPaper00005829
- klp-6 (Kinesin-like protein): WBPaper00025021
- nphp-1 (Nephrocystin-1-like protein): WBPaper00025076
- hsp-43 (SHSP domain-containing protein): uncertain, WBPaper00004387
- lov-1 (Location of vulva defective 1): WBPaper00003680; WBPaper00024944
- sto-3 (Stomatin-3): WBPaper00056324
- arl-13 (ADP-ribosylation factor-like protein 13B): WBPaper00024444
- pkd-2 (Polycystin-2): WBPaper00003680; WBPaper00004854; WBPaper00024944; 3 more
- osm-5 (Intraflagellar transport protein 88 homolog): WBPaper00004603
- nphp-4 (uncharacterized protein): WBPaper00025076
- chn-1 (E3 ubiquitin-protein ligase CHIP): uncertain, WBPaper00006537
- sop-3 (Mediator complex subunit 1;Mediator of RNA polymerase II transcription subunit 1.1): WBPaper00004616
- mab-3 (Protein male abnormal 3): WBPaper00004324
- bbs-5 (BBSome complex member bbs-5): WBPaper00013451
- arl-6 (ADP-ribosylation factor-like protein 6): WBPaper00024444
- gly-2 (Alpha-1,6-mannosylglycoprotein 6-beta-N-acetylglucosaminyltransferase): uncertain, WBPaper00005377
- ins-2 (putative insulin-like peptide beta-type 2): WBPaper00004623
- egl-2 (Potassium voltage-gated channel protein eag): uncertain, WBPaper00003771
- ten-1 (EGF-like domain-containing protein;Teneurin-1;Tox-GHH domain-containing protein): WBPaper00025239
- unc-18 (Acetylcholine regulator unc-18): uncertain, WBPaper00028400
- mec-6 (Mechanosensory abnormality protein 6): WBPaper00005591
- nhr-22 (Nuclear hormone receptor family member nhr-22): uncertain, WBPaper00006194
- ldb-1 (LIM domain-binding protein 1;LIM interaction domain-containing protein): WBPaper00004360
- stam-1 (Signal transducing adapter molecule 1): WBPaper00030801
- eat-20 (Abnormal pharyngeal pumping eat-20): WBPaper00003907
- bas-1 (Aromatic-L-amino-acid decarboxylase): uncertain, WBPaper00024422
- eff-1 (Protein kinase domain-containing protein): uncertain, WBPaper00005122
- mab-20 (Semaphorin-2A): WBPaper00003939
- ida-1 (Receptor-type tyrosine-protein phosphatase-like ida-1): WBPaper00004433
- osm-9 (Ion transport domain-containing protein): WBPaper00031243
- unc-130 (Forkhead box protein unc-130): WBPaper00004380
- che-2 (WD_REPEATS_REGION domain-containing protein): WBPaper00003761
- che-13 (Intraflagellar transport protein che-13): WBPaper00005786

Genes expressed here: WBPaper00024175 (4):
- bbs-1 (BBSome complex member BBS1)
- bbs-2 (BBSome complex member bbs-2)
- bbs-8 (Tetratricopeptide repeat protein 8)
- osm-12 (BBSome complex member bbs-7)

Genes expressed here: uncertain, WBPaper00013489 (13):
aptf-4, twk-9, srw-140, hlh-10, ces-2, cwp-2, cwp-3, cwp-1, cwp-4, tbb-4, AH6.3, egl-46, ceh-48

Structure: R8BR
Male sensory rays, neuron, darkly staining tip, open to outside
Identifier: WBbt:0003988
Parent terms: is a post-embryonic cell; is a R8B; part of ray 8 right
